# decreased presacral vertebrae number

Organism: Mus musculus
Source: Mouse Genome Informatics, Mammalian Phenotype annotations of single-gene genotypes

reduced number of the vertebrae anterior to the sacrum

Genes whose perturbation gives this phenotype (4):
- Wnt7a (WNT family member 7A): Wnt7a<px>/Wnt7a<px>
- T (brachyury, T-box transcription factor T): T/T<+> PMID:13575656; T<c>/T<+> PMID:5906493
- Dh (dominant hemimelia): Dh/Dh; Dh/Dh<+> PMID:14444358
- Nacc1 (nucleus accumbens associated 1, BEN and BTB (POZ) domain containing): Nacc1<tm1.1Jlwa>/Nacc1<tm1.1Jlwa> PMID:23922682; Nacc1<tm1.1Jlwa>/Nacc1<+> PMID:23922682

Further genes annotated to more specific terms (45):
- Cirsr (corepressor of RBPJ and splicing regulator)
- Kat2a (K(lysine) acetyltransferase 2A)
- Noto (notochord homeobox)
- Phf20 (PHD finger protein 20)
- Wnt3a (WNT family member 3A)
- Pik3cb (phosphatidylinositol-4,5-bisphosphate 3-kinase catalytic subunit beta)
- Mllt3 (myeloid/lymphoid or mixed-lineage leukemia; translocated to, 3)
- Arl4d (ADP-ribosylation factor-like 4D)
- Efna1 (ephrin A1)
- Nrarp (Notch-regulated ankyrin repeat protein)
- Lfng (LFNG O-fucosylpeptide 3-beta-N-acetylglucosaminyltransferase)
- Dusp4 (dual specificity phosphatase 4)
- Dscc1 (DNA replication and sister chromatid cohesion 1)
- Stx8 (syntaxin 8)
- Dll1 (delta like canonical Notch ligand 1)
- Zc3hc1 (zinc finger, C3HC type 1)
- Bmp7 (bone morphogenetic protein 7)
- Hotair (HOX transcript antisense RNA (non-protein coding))
- Sf3b4 (splicing factor 3b, subunit 4)
- Wbp11 (WW domain binding protein 11)
- Kat6a (K(lysine) acetyltransferase 6A)
- Fst (follistatin)
- Cert1 (ceramide transporter 1)
- Usp42 (ubiquitin specific peptidase 42)
- Akap9 (A kinase anchor protein 9)
- Ppp5c (protein phosphatase 5, catalytic subunit)
- Atpaf2 (ATP synthase mitochondrial F1 complex assembly factor 2)
- Hoxd (homeobox D cluster)
- rh (rachiterata)
- Fgfr1 (fibroblast growth factor receptor 1)
- Vrtn (vertebrae development associated)
- Asxl1 (ASXL transcriptional regulator 1)
- Spns2 (SPNS lysolipid transporter 2, sphingosine-1-phosphate)
- Psip1 (PC4 and SFRS1 interacting protein 1)
- Brdt (bromodomain, testis-specific)
- sb (stub)
- Kmt5b (lysine methyltransferase 5B)
- Sgo1 (shugoshin 1)
- Lasp1 (LIM and SH3 protein 1)
- Gsk3a (glycogen synthase kinase 3 alpha)
- Mta1 (metastasis associated 1)
- Polr1e (polymerase (RNA) I polypeptide E)
- Hoxd11 (homeobox D11)
- Chtop (chromatin target of PRMT1)
- Chd7 (chromodomain helicase DNA binding protein 7)

Identifier: MP:0000461
Synonyms: decreased number of presacral vertebrae; reduced number of presacral vertebrae; reduced presacral vertebrae number
Parent terms: is a abnormal presacral vertebrae morphology; is a decreased vertebrae number
Child terms with annotated genes: decreased cervical vertebrae number (5); decreased lumbar vertebrae number (35); decreased thoracic vertebrae number (12)
